# GOBP_GLYCOPROTEIN_BIOSYNTHETIC_PROCESS

Organism: Mus musculus
Source: MSigDB 2026.2.Mm, GO biological process

glycoprotein biosynthetic process

Members (313):
Xylt2, Entpd6, Mgat2, Alg8, Ramp1, Dpm1, Atp4b, Alg5, Foxl1, Chst12, Krtcap2, Xylt1, Sec1, Trex1, Bcl2, Gorasp1, B3gnt7, Chst8, Aatf, B3glct, Il15, Chst13, Jak3, Dpm2, Fut1,
Poglut2, Pmm1, Galnt5, Poglut1, Mgat4e, Mgat4d, Glt28d2, Insr, Tmtc1, B4gat1, Reck, Tmtc3, Mgat5, St3gal5, Atp7a, St3gal2, Galnt3, Abca2, Fkrp, Chst11, Ep300, Large2, Csgalnact1, Npc1, Golga2,
Fam20b, Slc10a7, Glce, B3gat2, Trak2, Itm2a, Pomt1, B4galnt2, B3galnt2, Csgalnact2, St8sia5, Ddost, Galnt18, Ctnnb1, Hs3st3a1, Slc35b2, Mgat4c, Adam10, Ganc, Arfgef1, Dse, Serpina1b, St8sia4, Galnt1, Chp1,
St6galnac3, Mgat5b, Ext2, Aqp11, Pomt2, Fut4, Hs3st3b1, Large1, Galnt15, Mogs, Il33, Xxylt1, Fut9, Pawr, Chsy1, B3gnt2, Alg9, Rft1, Nus1, St8sia3, Acer2, St6galnac6, Galntl6, B4galt5, Mustn1,
Hs3st6, Necab3, Acot8, Cog7, Ces2a, St6galnac4, Alg12, St8sia1, Fktn, Cog3, Pgm3, Hs3st1, Man1c1, Alg11, Gmppb, Tmem260, Uggt1, Chst9, Dad1, Golph3, Gcnt1, St6galnac2, C1galt1c1, Hs3st5, Man2a1,
Galnt13, 6430550D23Rik, Cant1, Angpt1, Dpm3, Hs6st1, Frey1, Galnt9, Chst7, Vangl2, Cwh43, Gmppa, Pomgnt1, Galnt17, Bmpr1b, Vegfb, Pomk, Galnt2, Mgat3, Necab2, Entpd5, Slc35d1, Tmem258, Chst14, Cytl1,
Hbegf, Gal3st2, Tmem59, Ccl19, Pmm2, Alg2, Galnt10, Chpf, Alg13, Hs3st2, Alg14, Rxylt1, Ccl21a, Ogt, Galnt6, Ndst2, Hs3st4, Cmtm4, Galnt16, Gal3st4, Ndst1, Crppa, Bace2, B3gnt4, Fut2,
Chpf2, Gxylt2, Slc35d2, Pofut3, B3gnt5, Plcb1, St3gal4, St6galnac1, Tnip1, Bmpr2, Poglut3, Mgat1, Dolpp1, Tmtc4, Magt1, Ccdc134, Galnt4, Gxylt1, Engase, Slc39a13, Tet1, B4galt7, Plod3, Mest, St6galnac5,
Man1b1, Dhdds, B3galt9, Psen1, Slc35g3, Trip11, Ago2, Alg6, Slc35c2, Tusc3, Galnt7, Mgat4b, Pofut1, Rpn2, Ndst4, St6gal1, Gorab, Gata1, Ndst3, Abca7, Gcnt3, B3galt2, Tcf7l2, Ganab, B3galt1,
Extl3, Dpy19l1, Stt3a, Tmem165, Itm2b, Pxylp1, Pomgnt2, Chst5, Gdpd5, Slc2a10, Alg10, St8sia2, Mesd, Gnptab, Galnt12, C1galt1, Stt3b, Tm9sf2, B3gnt3, Ust, Galnt14, A4gnt, Alg3, Hs2st1, Man2a2,
Mgat4f, B4galt1, Lmf1, Tet2, Ostc, B3gnt9, St8sia6, Tmtc2, Serpina1a, Soat1, B3gnt6, Gcnt2, Mgat4a, Galnt11, Eogt, B3galt4, Ugdh, Lipc, Chst1, Slc39a8, Pofut2, Chsy3, Srd5a3, Pate6, Dpagt1,
Acan, Dolk, St3gal1, Hs6st2, Prkcsh, B4galt4, B3gat1, St6gal2, Hs6st3, Extl1, Derl3, Rpn1, Ube2j1, Phlda1, Ncstn, Fut8, B3galt6, Igf1, Uggt2, Chst3, Ggta1, Ext1, Alg1, Slc4a10, Necab1,
Itm2c, B3gat3, Tet3, Pofut4, Fut7, B3galnt1, Colgalt1, St3gal3, St3gal6, B3gnt8, B3galt5, Chst10, Ost4

Exact source: GO:0009101
